# Schizoaffective disorder

Organism: Homo sapiens
Source: Enrichr library Jensen DISEASES
Set type: genes associated with a disease
Resource: http://diseases.jensenlab.org/

Genes (31):
- CHRNA7 (cholinergic receptor nicotinic alpha 7 subunit)
- SLC27A5 (solute carrier family 27 member 5)
- SLC6A4 (solute carrier family 6 member 4)
- CHRNA10 (cholinergic receptor nicotinic alpha 10 subunit)
- HTR2A (5-hydroxytryptamine receptor 2A)
- CHRFAM7A (CHRNA7 (exons 5-10) and FAM7A (exons A-E) fusion)
- HTR1A (5-hydroxytryptamine receptor 1A)
- DRD4 (dopamine receptor D4)
- UQCRFS1 (ubiquinol-cytochrome c reductase, Rieske iron-sulfur polypeptide 1)
- PRODH2 (proline dehydrogenase 2)
- SULT4A1 (sulfotransferase family 4A member 1)
- DGCR6 (DiGeorge syndrome critical region gene 6)
- DTNBP1 (dystrobrevin binding protein 1)
- DGCR6L (DiGeorge syndrome critical region gene 6 like)
- PRODH (proline dehydrogenase 1)
- GABRA4 (gamma-aminobutyric acid type A receptor subunit alpha4)
- DISC2 (disrupted in schizophrenia 2)
- TUBA8 (tubulin alpha 8)
- HAPSTR1 (HUWE1 associated protein modifying stress responses)
- DAOA (D-amino acid oxidase activator)
- RNF170 (ring finger protein 170)
- GABRR3 (gamma-aminobutyric acid type A receptor subunit rho3)
- CYP2D6 (cytochrome P450 family 2 subfamily D member 6 (gene/pseudogene))
- KLHDC3 (kelch domain containing 3)
- DRD2 (dopamine receptor D2)
- DISC1 (DISC1 scaffold protein)
- MIOS (meiosis regulator for oocyte development)
- BDNF (brain derived neurotrophic factor)
- GABRB1 (gamma-aminobutyric acid type A receptor subunit beta1)
- SRCIN1 (SRC kinase signaling inhibitor 1)
- PNP (purine nucleoside phosphorylase)
